Organism: Homo sapiens
Source: Enrichr library Rare Diseases GeneRIF ARCHS4 Predictions
Set type: genes associated with a disease
Resource: https://www.ncbi.nlm.nih.gov/gene/about-generif

Genes (200):
ABL1, ACTN1, ACTN4, ADAM9, ADGRA2, AKT1, AKT1S1, ANKRD52, AP3D1, APP, ARFGAP1, ARHGEF17, ATN1, ATRN, ATXN7L3, BAG6, BCAR1, BCL2L2, BOK, CAPNS1, CARM1, CAVIN1, CCND1, CD151, CD248,
CD276, CD81, CDC42BPB, CDC42EP1, CENPB, CERCAM, CHMP4B, CHPF, CHPF2, CIC, CKAP4, CLCN7, CLIC4, CLIP2, CLPTM1, CNOT12, COL16A1, COL1A1, COL5A1, COL6A1, COL6A2, CRTAP, CTIF, CYB5R3, CYTH3,
DAB2IP, DAPK3, DKK3, DNAJB2, DVL3, EFEMP2, EHD2, EMILIN1, ERF, EVC, EXT1, FAM168B, FAM20C, FKBP10, FLNA, FN1, FRMD6, FSCN1, FSTL1, GALNT2, GANAB, GAS6, GIPC1, GNB1, GPC1,
GPR107, GRINA, HDLBP, HTRA1, IGFBP4, INF2, INPPL1, ITGB1, ITGB5, KIF1C, KIRREL1, LAMB1, LAMB2, LAMC1, LAMP1, LASP1, LGALS1, LMNA, LOX, LOXL1, LOXL2, LPAR1, LRP1, LRRC59, LSS,
LTBP2, LZTS2, MAP4, MAPKAPK2, MEGF8, MGAT4B, MINK1, MLLT1, MMP14, MMP2, MOGS, MPRIP, MRC2, MTSS2, MXRA8, MYH9, MYO1C, MYOF, NACC1, NACC2, NAGLU, NBL1, NCOR2, NDST1, NFE2L1,
NIBAN2, NID1, NOMO1, NOMO2, NUCB1, P4HB, PARVA, PCOLCE, PDGFRB, PIP5K1C, PKM, PLEKHM2, PLOD1, PLOD3, PLXNA1, PLXNB2, POFUT2, PPARD, PRKCSH, PTK7, PTPA, PTPN23, PXDC1, PXDN, RAB11FIP5,
RAB35, RAB5C, RCN3, RRAS, RRBP1, RUSF1, SBF1, SCAF1, SCARF2, SDF4, SEC61A1, SELENON, SERPINH1, SH3BP4, SH3PXD2A, SH3PXD2B, SHC1, SKI, SLC12A4, SLC39A13, SLC39A7, SLC4A2, SNX33, SORBS3, SUPT6H,
SURF4, SYDE1, SZRD1, TAOK2, TBC1D9B, TFE3, THY1, TIMP2, TMEM184B, TMEM214, TMEM63B, TNS3, TPD52L2, TPM4, TRAM2, TSPAN4, TTYH3, UPF1, VASN, VAT1, WDR1, YKT6, ZC3H7B, ZCCHC24, ZDHHC5

Set: Hereditary neuralgic amyotrophy
